microRNA set: canalicular bile acid transport (GO:0015722)
Species: Homo sapiens
Database: miEAA, GO Annotations indirect mature

microRNAs (16):
- hsa-miR-1266-3p
- hsa-miR-138-2-3p
- hsa-miR-1538
- hsa-miR-3074-5p
- hsa-miR-33a-5p
- hsa-miR-4307
- hsa-miR-4433a-3p
- hsa-miR-4433b-3p
- hsa-miR-449b-3p
- hsa-miR-4700-3p
- hsa-miR-4745-3p
- hsa-miR-6504-3p
- hsa-miR-6720-3p
- hsa-miR-6807-5p
- hsa-miR-7151-3p
- hsa-miR-7152-5p
